Optic pathway glioma
Homo sapiens, Enrichr library Rare Diseases AutoRIF Gene Lists

Set type: genes associated with a disease
Resource: https://amp.pharm.mssm.edu/geneshot/

Genes (149):
- AGT (angiotensinogen)
- AMT (aminomethyltransferase)
- ARC (activity regulated cytoskeleton associated protein)
- ATF3 (activating transcription factor 3)
- ATOH1 (atonal bHLH transcription factor 1)
- AVP (arginine vasopressin)
- AXL (AXL receptor tyrosine kinase)
- BAD (BCL2 associated agonist of cell death)
- BCL6 (BCL6 transcription repressor)
- BRAF (B-Raf proto-oncogene, serine/threonine kinase)
- BSG (basigin (Ok blood group))
- C2 (complement C2)
- C3 (complement C3)
- C6 (complement C6)
- C7 (complement C7)
- CARS1 (cysteinyl-tRNA synthetase 1)
- CASP3 (caspase 3)
- CCL5 (C-C motif chemokine ligand 5)
- CCN1 (cellular communication network factor 1)
- CCN2 (cellular communication network factor 2)
- CD34 (CD34 molecule)
- CD44 (CD44 molecule (IN blood group))
- CD68 (CD68 molecule)
- CDH2 (cadherin 2)
- CDKN1A (cyclin dependent kinase inhibitor 1A)
- CDKN2A (cyclin dependent kinase inhibitor 2A)
- CEBPB (CCAAT enhancer binding protein beta)
- COIL (coilin)
- CPE (carboxypeptidase E)
- CPM (carboxypeptidase M)
- CTNNB1 (catenin beta 1)
- CXCL12 (C-X-C motif chemokine ligand 12)
- CXCR4 (C-X-C motif chemokine receptor 4)
- DCC (DCC netrin 1 receptor)
- DKK1 (dickkopf Wnt signaling pathway inhibitor 1)
- DKK3 (dickkopf Wnt signaling pathway inhibitor 3)
- EFS (embryonal Fyn-associated substrate)
- EGFR (epidermal growth factor receptor)
- ENO2 (enolase 2)
- ERAS (ES cell expressed Ras)
- ERBB2 (erb-b2 receptor tyrosine kinase 2)
- F2 (coagulation factor II, thrombin)
- FANCA (FA complementation group A)
- FGF2 (fibroblast growth factor 2)
- FGFR4 (fibroblast growth factor receptor 4)
- FLT3 (fms related receptor tyrosine kinase 3)
- FOXD3 (forkhead box D3)
- GAN (gigaxonin)
- GEM (GTP binding protein overexpressed in skeletal muscle)
- GFAP (glial fibrillary acidic protein)
- GLI1 (GLI family zinc finger 1)
- GLI2 (GLI family zinc finger 2)
- GSTT1 (glutathione S-transferase theta 1)
- HES1 (hes family bHLH transcription factor 1)
- HGS (hepatocyte growth factor-regulated tyrosine kinase substrate)
- HIPK2 (homeodomain interacting protein kinase 2)
- HP (haptoglobin)
- IDH1 (isocitrate dehydrogenase (NADP(+)) 1)
- IGFBP7 (insulin like growth factor binding protein 7)
- IL1B (interleukin 1 beta)
- IL6 (interleukin 6)
- ITCH (itchy E3 ubiquitin protein ligase)
- KIAA1549 (KIAA1549)
- KRAS (KRas proto-oncogene, GTPase)
- LPL (lipoprotein lipase)
- MAK (male germ cell associated kinase)
- MAP2K1 (mitogen-activated protein kinase kinase 1)
- MAPK1 (mitogen-activated protein kinase 1)
- MDM2 (MDM2 proto-oncogene)
- MEN1 (menin 1)
- METAP2 (methionyl aminopeptidase 2)
- MKI67 (marker of proliferation Ki-67)
- MMD (monocyte to macrophage differentiation associated)
- MMP1 (matrix metallopeptidase 1)
- MMP2 (matrix metallopeptidase 2)
- MMP9 (matrix metallopeptidase 9)
- MMUT (methylmalonyl-CoA mutase)
- MPG (N-methylpurine DNA glycosylase)
- MPI (mannose phosphate isomerase)
- MTM1 (myotubularin 1)
- MTOR (mechanistic target of rapamycin kinase)
- MVD (mevalonate diphosphate decarboxylase)
- MYB (MYB proto-oncogene, transcription factor)
- MYC (MYC proto-oncogene, bHLH transcription factor)
- NES (nestin)
- NF1 (neurofibromin 1)
- NF2 (NF2, moesin-ezrin-radixin like (MERLIN) tumor suppressor)
- NGF (nerve growth factor)
- NKD1 (NKD inhibitor of Wnt signaling pathway 1)
- NKD2 (NKD inhibitor of Wnt signaling pathway 2)
- NKX2-2 (NK2 homeobox 2)
- NOTCH1 (notch receptor 1)
- NOTCH2 (notch receptor 2)
- NOTCH3 (notch receptor 3)
- NSD1 (nuclear receptor binding SET domain protein 1)
- NSF (N-ethylmaleimide sensitive factor, vesicle fusing ATPase)
- NUCLEOLIN (nucleolin multifunctional protein)
- OLIG2 (oligodendrocyte transcription factor 2)
- OSCAR (osteoclast associated Ig-like receptor)
- PAX6 (paired box 6)
- PCNA (proliferating cell nuclear antigen)
- PDGFRB (platelet derived growth factor receptor beta)
- PGC (progastricsin)
- PI3 (peptidase inhibitor 3)
- PIK3CA (phosphatidylinositol-4,5-bisphosphate 3-kinase catalytic subunit alpha)
- PLAU (plasminogen activator, urokinase)
- PMS2 (PMS1 homolog 2, mismatch repair system component)
- POLE (DNA polymerase epsilon, catalytic subunit)
- PPP1R1B (protein phosphatase 1 regulatory inhibitor subunit 1B)
- PTCH1 (patched 1)
- PTEN (phosphatase and tensin homolog)
- PTGDS (prostaglandin D2 synthase)
- PTN (pleiotrophin)
- PTPN11 (protein tyrosine phosphatase non-receptor type 11)
- RAC1 (Rac family small GTPase 1)
- RBPJ (recombination signal binding protein for immunoglobulin kappa J region)
- RCVRN (recoverin)
- RHEB (Ras homolog, mTORC1 binding)
- RICTOR (RPTOR independent companion of MTOR complex 2)
- RNF43 (ring finger protein 43)
- RYR1 (ryanodine receptor 1)
- RYR2 (ryanodine receptor 2)
- RYR3 (ryanodine receptor 3)
- S100A9 (S100 calcium binding protein A9)
- SFRP1 (secreted frizzled related protein 1)
- SFRP2 (secreted frizzled related protein 2)
- SFRP4 (secreted frizzled related protein 4)
- SFRP5 (secreted frizzled related protein 5)
- SHH (sonic hedgehog signaling molecule)
- SIX3 (SIX homeobox 3)
- SLC1A3 (solute carrier family 1 member 3)
- SMARCB1 (SWI/SNF related BAF chromatin remodeling complex subunit B1)
- SMO (smoothened, frizzled class receptor)
- SOX2 (SRY-box transcription factor 2)
- SPRED1 (sprouty related EVH1 domain containing 1)
- SPRY1 (sprouty RTK signaling antagonist 1)
- STAM (signal transducing adaptor molecule)
- STAT3 (signal transducer and activator of transcription 3)
- SUFU (SUFU negative regulator of hedgehog signaling)
- SUZ12 (SUZ12 polycomb repressive complex 2 subunit)
- TG (thyroglobulin)
- TOP2A (DNA topoisomerase II alpha)
- TP53 (tumor protein p53)
- TSC1 (TSC complex subunit 1)
- UBC (ubiquitin C)
- VEGFA (vascular endothelial growth factor A)
- VIM (vimentin)
- VIP (vasoactive intestinal peptide)
- WNT1 (Wnt family member 1)
